Organism: Rattus norvegicus
Source: Gene Ontology annotations
Aspect: molecular function
Evidence codes: IBA biological aspect of ancestor; IEA electronic annotation; ISO sequence orthology

Genes annotated directly (2):
- Ezh1 (enhancer of zeste 1 polycomb repressive complex 2 subunit): enables, IEA; IBA; ISO
- Jarid2 (jumonji and AT-rich interaction domain containing 2): contributes to, ISO

Genes annotated directly: enables, IEA; ISO (4):
- Ehmt1
- Ehmt2
- Ezh2 (enhancer of zeste 2 polycomb repressive complex 2 subunit)
- Nsd3 (nuclear receptor binding SET domain protein 3)

Shown not to apply (1):
- Jarid2 : contributes to, ISO

GO term: histone H3K27 methyltransferase activity
Catalysis of the reaction: S-adenosyl-L-methionine + histone H3 L-lysine (position 27) = S-adenosyl-L-homocysteine + histone H3 N6-methyl-L-lysine (position 27). This reaction is the addition of a methyl group to the lysine residue at position 27 of the histone H3 protein.
Identifier: GO:0046976
Synonyms: histone H3K27 methylase activity; histone lysine N-methyltransferase activity (H3-K27 specific); histone methylase activity (H3-K27 specific); histone methylase activity (H3-K56 specific); histone methyltransferase activity (H3-K27 specific); histone-H3K27 methyltransferase activity
Parent terms: is a protein-lysine N-methyltransferase activity; is a histone H3 methyltransferase activity
Child terms with annotated genes: histone H3K27 trimethyltransferase activity (3); histone H3K27 dimethyltransferase activity (1)
